Organism: Homo sapiens
Source: miEAA, miRTarBase mature

microRNAs (77):
hsa-miR-1203 hsa-miR-1224-3p hsa-miR-1247-3p hsa-miR-1260a hsa-miR-1260b hsa-miR-128-3p hsa-miR-1293 hsa-miR-1306-5p hsa-miR-194-3p hsa-miR-203a-3p hsa-miR-204-3p hsa-miR-216a-3p hsa-miR-25-3p hsa-miR-3148 hsa-miR-3190-3p hsa-miR-3192-5p hsa-miR-32-5p hsa-miR-3202 hsa-miR-323a-5p hsa-miR-326 hsa-miR-330-5p hsa-miR-363-3p hsa-miR-363-5p hsa-miR-3667-3p hsa-miR-367-3p
hsa-miR-3681-3p hsa-miR-377-5p hsa-miR-3914 hsa-miR-4257 hsa-miR-4314 hsa-miR-4325 hsa-miR-4476 hsa-miR-4483 hsa-miR-450b-3p hsa-miR-4640-5p hsa-miR-4646-5p hsa-miR-4668-5p hsa-miR-4676-5p hsa-miR-4713-3p hsa-miR-4726-5p hsa-miR-4779 hsa-miR-541-3p hsa-miR-5584-5p hsa-miR-575 hsa-miR-6077 hsa-miR-6086 hsa-miR-619-5p hsa-miR-638 hsa-miR-6506-5p hsa-miR-6508-3p
hsa-miR-654-5p hsa-miR-6731-5p hsa-miR-6745 hsa-miR-6748-5p hsa-miR-6756-5p hsa-miR-6760-5p hsa-miR-6766-5p hsa-miR-6780a-3p hsa-miR-6876-5p hsa-miR-6881-3p hsa-miR-6895-5p hsa-miR-7-5p hsa-miR-7111-3p hsa-miR-7113-5p hsa-miR-7515 hsa-miR-760 hsa-miR-765 hsa-miR-766-5p hsa-miR-769-3p hsa-miR-7703 hsa-miR-8085 hsa-miR-876-3p hsa-miR-877-3p hsa-miR-92a-3p hsa-miR-92b-3p
hsa-miR-9500 hsa-miR-98-5p

microRNA set: CNNM4
